GO term: identical protein binding
Species: Danio rerio
Database: Gene Ontology annotations
Description: Binding to an identical protein or proteins.
Identifier: GO:0042802
Synonyms: isoform-specific homophilic binding
Parent terms: is a protein binding
Child terms with annotated genes: protein homodimerization activity (65)
Aspect: molecular function
Evidence codes: IBA biological aspect of ancestor; IDA direct assay; IEA electronic annotation; IMP mutant phenotype; IPI physical interaction; ISS sequence or structural similarity

Genes annotated directly (37):
- aep1 (aerolysin-like protein): enables, IPI with aep1 (has input aep1) PMID:26711430
- alcama (activated leukocyte cell adhesion molecule a): enables, IDA PMID:18296487
- alcamb (activated leukocyte cell adhesion molecule b): enables, IDA PMID:18296487; IPI with alcamb PMID:18296487
- axin1 (axin 1): enables, IBA
- caprin1a (cell cycle associated protein 1a): enables, IDA PMID:25331957
- ccdc61 (coiled-coil domain containing 61): enables, IMP PMID:32375023; ISS
- ctps1a (CTP synthase 1a): enables, IBA
- dixdc1a (DIX domain containing 1a): enables, IPI with dixdc1a (has input dixdc1a) PMID:28798413
- dlc (deltaC): enables, IDA PMID:18296487
- flrt1a (fibronectin leucine rich transmembrane protein 1a): enables, IDA PMID:19765300
- glceb (glucuronic acid epimerase b): enables, IPI with glceb (has input glceb) PMID:25568314
- gnpda2 (glucosamine-6-phosphate deaminase 2): enables, IBA
- guca1ab.1 (guanylate cyclase activator 1Ab.1): enables, IPI with guca1ab.1 (has input guca1ab.1) PMID:29172459
- hapln2 (hyaluronan and proteoglycan link protein 2): enables, IDA PMID:18296487
- igfbp7 (insulin like growth factor binding protein 7): enables, IDA PMID:18296487
- kirrel1a (kirre like nephrin family adhesion molecule 1a): enables, IDA PMID:18296487
- lrrtm1 (leucine rich repeat transmembrane neuronal 1): enables, IDA PMID:19765300
- lrrtm2 (leucine rich repeat transmembrane neuronal 2): enables, IDA PMID:19765300
- lrrtm4l1 (leucine rich repeat transmembrane neuronal 4 like 1): enables, IDA PMID:19765300
- lrrtm4l2 (leucine rich repeat transmembrane neuronal 4 like 2): enables, IDA PMID:19765300
- mag (myelin associated glycoprotein): enables, IDA PMID:18296487; IPI with mag PMID:18296487
- mcu (mitochondrial calcium uniporter): enables, IPI with mcu PMID:29995857
- mib1 (MIB E3 ubiquitin protein ligase 1): enables, IPI with mib1 (has input mib1) PMID:17196985
- mif4gdb (MIF4G domain containing b): enables, IPI with mif4gdb PMID:23286197; IEA
- mpzl2b (myelin protein zero-like 2b): enables, IDA PMID:18296487
- nanos3 (nanos homolog 3): enables, IPI with nanos3 PMID:20948543
- negr1 (neuronal growth regulator 1): enables, IDA PMID:18296487
- otop1 (otopetrin 1): enables, IPI with otop1 PMID:31160780; IPI with otop1 (has input otop1) PMID:31160780; IBA
- p2rx4a (purinergic receptor P2X, ligand-gated ion channel, 4a): enables, IPI with p2rx4a PMID:19641588; IPI with p2rx4a PMID:22535247; IPI with p2rx4a PMID:22884106
- pak1 (p21 protein (Cdc42/Rac)-activated kinase 1): enables, IPI with pak1 (has input pak1) PMID:27910850
- pcdh19 (protocadherin 19): enables, IPI with pcdh19 (has input pcdh19) PMID:27787195
- pdgfrl (platelet-derived growth factor receptor-like): enables, IDA PMID:18296487
- plxna3 (plexin A3): enables, IPI with plxna3 (has input plxna3) PMID:25565389; IPI with plxna3 (has input plxna3) PMID:27508400
- prmt2 (protein arginine methyltransferase 2): enables, IPI with prmt2 (has input prmt2) PMID:27879050
- slc12a2 (solute carrier family 12 member 2): enables, IPI with slc12a2 PMID:31367042
- stra6 (signaling receptor and transporter of retinol STRA6): enables, IPI with stra6 (has input stra6) PMID:27563101
- trpm5 (transient receptor potential cation channel, subfamily M, member 5): enables, IDA PMID:34168372

Genes annotated directly: enables, ISS (12):
lnpkb cldng nudt21 cybrd1 apoeb lnpka prmt8b cs cldnd agr2 tpma ddi2

Genes annotated directly: enables, IEA (92):
- zgc:174288 (zgc:174288)
- znf1043 (zinc finger protein 1043)
- prdm6 (PR domain containing 6)
- dgcr8 (DGCR8 microprocessor complex subunit)
- si:cabz01054394.5 (si:cabz01054394.5)
- bnip4 (BCL2 interacting protein 4)
- slc30a8 (solute carrier family 30 member 8)
- zgc:174310 (zgc:174310)
- znf1010 (zinc finger protein 1010)
- znfl2a (zinc finger-like gene 2a)
- tpcn1 (two pore segment channel 1)
- lta (lymphotoxin alpha (TNF superfamily, member 1))
- si:ch73-144d13.4 (si:ch73-144d13.4)
- znf569l (zinc finger protein 569, like)
- si:dkey-22h13.1 (si:dkey-22h13.1)
- cep57l1 (centrosomal protein 57, like 1)
- si:cabz01069022.1 (si:cabz01069022.1)
- nampt1 (nicotinamide phosphoribosyltransferase 1)
- si:dkey-253d23.2 (si:dkey-253d23.2)
- wu:fa05b01 (wu:fa05b01)
- zgc:113135 (zgc:113135)
- zgc:162936 (zgc:162936)
- si:dkey-237m9.1 (si:dkey-237m9.1)
- zgc:103586 (zgc:103586)
- si:ch1073-127d16.1 (si:ch1073-127d16.1)
- rprd1b (regulation of nuclear pre-mRNA domain containing 1B)
- zgc:173705 (zgc:173705)
- si:cabz01054394.7 (si:cabz01054394.7)
- znf1046 (zinc finger protein 1046)
- si:ch211-202h22.10 (si:ch211-202h22.10)
- tyr (tyrosinase)
- tysnd1 (trypsin like peroxisomal matrix peptidase 1)
- znf1040 (zinc finger protein 1040)
- si:ch211-212k5.4 (si:ch211-212k5.4)
- si:ch211-241e1.5 (si:ch211-241e1.5)
- znf971 (zinc finger protein 971)
- si:ch211-161m3.4 (si:ch211-161m3.4)
- trip13 (thyroid hormone receptor interactor 13)
- npm1a (nucleophosmin 1a)
- sgtb (small glutamine rich tetratricopeptide repeat co-chaperone beta)
- zgc:174263 (zgc:174263)
- appl1 (adaptor protein, phosphotyrosine interacting with PH domain and leucine zipper 1)
- atg16l1 (autophagy related 16 like 1)
- abcb10 (ATP binding cassette subfamily B member 10)
- si:ch73-40a17.4 (si:ch73-40a17.4)
- si:ch73-367f21.6 (si:ch73-367f21.6)
- castor1 (cytosolic arginine sensor for mTORC1 subunit 1)
- zgc:110249 (zgc:110249)
- si:rp71-1g18.1 (si:rp71-1g18.1)
- wu:fd12e08 (wu:fd12e08)
- zgc:162972 (zgc:162972)
- cdaa (cytidine deaminase a)
- zgc:174653 (zgc:174653)
- znf1067 (zinc finger protein 1067)
- zgc:174928 (zgc:174928)
- si:cabz01071912.2 (si:cabz01071912.2)
- si:dkey-66i24.8 (si:dkey-66i24.8)
- wu:fb94b09 (wu:fb94b09)
- mdm2 (MDM2 proto-oncogene)
- si:cabz01063885.1 (si:cabz01063885.1)
- zgc:173721 (zgc:173721)
- zmp:0000001003 (zmp:0000001003)
- lnx2a (ligand of numb-protein X 2a)
- si:ch211-161m3.2 (si:ch211-161m3.2)
- zgc:113343 (zgc:113343)
- si:ch211-276c2.4 (si:ch211-276c2.4)
- dnph1 (2'-deoxynucleoside 5'-phosphate N-hydrolase 1)
- tmem38a (transmembrane protein 38A)
- si:ch211-222k6.2 (si:ch211-222k6.2)
- znf995 (zinc finger protein 995)
- sumf1 (sulfatase modifying factor 1)
- hivep3a (HIVEP zinc finger 3a)
- myom1b (myomesin 1b)
- syne1b (spectrin repeat containing, nuclear envelope 1b)
- zgc:174573
- znf45l (zinc finger 45 like)
- sgta (small glutamine rich tetratricopeptide repeat co-chaperone alpha)
- zgc:173713 (zgc:173713)
- znf1140 (zinc finger protein 1140)
- znf1008 (zinc finger protein 1008)
- znf1004 (zinc finger protein 1004)
- si:dkey-30f3.2 (si:dkey-30f3.2)
- znf1053 (zinc finger protein 1053)
- si:dkey-77f5.8 (si:dkey-77f5.8)
- bnip3 (BCL2 interacting protein 3)
- zgc:174564 (zgc:174564)
- si:cabz01071911.4 (si:cabz01071911.4)
- si:ch73-266f23.3 (si:ch73-266f23.3)
- si:ch211-161m3.6 (si:ch211-161m3.6)
- epm2a (EPM2A glucan phosphatase, laforin)
- zgc:172128 (zgc:172128)
- znf1069 (zinc finger protein 1069)

Further genes annotated to more specific terms (62):
- acod1 (aconitate decarboxylase 1)
- apoa1a (apolipoprotein A1a)
- atp5if1a (ATP synthase inhibitory factor subunit 1a)
- atp5if1b (ATP synthase inhibitory factor subunit 1b)
- casp3b (caspase 3, apoptosis-related cysteine peptidase b)
- cenpf (centromere protein F)
- chuk (component of inhibitor of nuclear factor kappa B kinase complex)
- cisd2 (CDGSH iron sulfur domain 2)
- crppa (CDP-L-ribitol pyrophosphorylase A)
- dnm1l (dynamin 1L)
- dst (dystonin)
- ern2 (endoplasmic reticulum to nucleus signaling 2)
- exd1 (exonuclease 3'-5' domain containing 1)
- gdnfa (glial cell derived neurotrophic factor a)
- golga5 (golgin A5)
- gpd1l (glycerol-3-phosphate dehydrogenase 1 like)
- grpel2 (GrpE like 2, mitochondrial)
- hif1an (hypoxia inducible factor 1 subunit alpha inhibitor)
- hip1ra (huntingtin interacting protein 1 related a)
- hip1rb (huntingtin interacting protein 1 related b)
- hpda (4-hydroxyphenylpyruvate dioxygenase a)
- inpp5f (inositol polyphosphate-5-phosphatase F)
- jam3a (junctional adhesion molecule 3a)
- jam3b (junctional adhesion molecule 3b)
- mffa (mitochondrial fission factor a)
- mffb (mitochondrial fission factor b)
- mfsd1 (major facilitator superfamily domain containing 1)
- miga1 (mitoguardin 1)
- miga2 (mitoguardin 2)
- naa60 (N-alpha-acetyltransferase 60, NatF catalytic subunit)
- nadk2 (NAD kinase 2, mitochondrial)
- nr6a1a (nuclear receptor subfamily 6, group A, member 1a)
- nr6a1b (nuclear receptor subfamily 6, group A, member 1b)
- or91a3 (odorant receptor, family 91, subfamily A, member 3)
- park7 (parkinson protein 7)
- parp1 (poly (ADP-ribose) polymerase 1)
- pld6 (phospholipase D family, member 6)
- prdm9 (PR domain containing 9)
- qtrt2 (queuine tRNA-ribosyltransferase accessory subunit 2)
- rab11fip3 (RAB11 family interacting protein 3 (class II))
- rab11fip4a (RAB11 family interacting protein 4 (class II) a)
- rab11fip4b (RAB11 family interacting protein 4 (class II) b)
- rabl3 (RAB, member of RAS oncogene family-like 3)
- rag1 (recombination activating 1)
- rbm44 (RNA binding motif protein 44)
- rbpms2a (RNA binding protein, mRNA processing factor 2a)
- rnf8 (ring finger protein 8, E3 ubiquitin protein ligase)
- sephs1 (selenophosphate synthetase 1)
- slc51a (solute carrier family 51 member A)
- srgap2 (SLIT-ROBO Rho GTPase activating protein 2)
- stard3 (StAR related lipid transfer domain containing 3)
- tarbp2 (TAR (HIV) RNA binding protein 2)
- tbx1 (T-box transcription factor 1)
- tenm3 (teneurin transmembrane protein 3)
- tenm4 (teneurin transmembrane protein 4)
- terf1 (telomeric repeat binding factor (NIMA-interacting) 1)
- terf2 (telomeric repeat binding factor 2)
- tpi1a (triosephosphate isomerase 1a)
- tpi1b (triosephosphate isomerase 1b)
- tyw5 (tRNA-yW synthesizing protein 5)
- zdhhc3a (zDHHC palmitoyltransferase 3a)
- zgc:174863 (zgc:174863)
